Organism: Danio rerio
Source: Gene Ontology annotations
Aspect: biological process
Evidence codes: IEA electronic annotation

Genes annotated directly (1):
- ap1ar (adaptor related protein complex 1 associated regulatory protein): involved in, IEA

GO term: negative regulation of substrate adhesion-dependent cell spreading
Any process that stops, prevents or reduces the frequency, rate or extent of substrate adhesion-dependent cell spreading.
Identifier: GO:1900025
Synonyms: down regulation of cell spreading during cell substrate adhesion; down regulation of substrate adhesion dependent cell spreading; negative regulation of cell spreading during cell substrate adhesion; negative regulation of substrate adhesion dependent cell spreading
Parent terms: is a negative regulation of cell-substrate adhesion; is a regulation of substrate adhesion-dependent cell spreading
Regulates: negatively regulates substrate adhesion-dependent cell spreading
